GO term: endoplasmic reticulum tubular network membrane
Species: Aspergillus nidulans FGSC A4
Database: Gene Ontology annotations
Description: The membrane of the endoplasmic reticulum tubular network.
Identifier: GO:0098826
Parent terms: is a endoplasmic reticulum membrane; part of endoplasmic reticulum tubular network
Child terms with annotated genes: cortical endoplasmic reticulum membrane (2)
Aspect: cellular component
Evidence codes: IEA electronic annotation

Genes annotated directly (1):
- ANIA_03190 (uncharacterized protein): located in, IEA

Further genes annotated to more specific terms (2):
ANIA_04406 ANIA_07571
